Organism: Macaca mulatta
Source: Gene Ontology annotations
Aspect: biological process
Evidence codes: IBA biological aspect of ancestor

Genes annotated directly (1):
- VAMP7 (vesicle associated membrane protein 7): involved in, IBA

GO term: secretory granule-lysosome fusion
The cellular process that results in the fusion of secretory granules with lysosomes to form crinosomes.
Identifier: GO:0160156
Parent terms: is a vesicle fusion; part of crinophagy
